Gene list: RNA Catabolic Process (GO:0006401)
Species: Homo sapiens
Database: Enrichr library GO Biological Process 2026
Set type: genes annotated to a Gene Ontology biological process
Resource: http://www.geneontology.org/

Genes (102):
AGO3 AGO4 ANG BICC1 C1QBP CNOT10 CNOT3 DBR1 DCP2 DDX6 DEDD2 DICER1 DIS3 DIS3L DIS3L2 DNA2 DXO EIF4E2 ELAC2 ERN1 ERN2 EXOSC1 EXOSC10 EXOSC2 EXOSC3
EXOSC4 EXOSC5 EXOSC6 EXOSC7 EXOSC8 EXOSC9 FEN1 GIGYF1 GIGYF2 GRSF1 GTPBP1 HNRNPD HSPA1A HSPA1B ISG20 LIN28A LIN28B LSM2 LSM5 LSM6 METTL16 MTDH MTREX NANOS2 NCBP1
NOCT NSUN4 NUDT12 NUDT16 NUDT16L1 PABPC4 PABPN1 PARN PNPT1 POP1 PPP1R8 RBM26 RBM27 RBM7 RIDA RNASE2 RNASE3 RNASE6 RNASEH1 RNASEH2A RNASEH2B RNASEH2C RNASET2 RNH1 SIDT2
SLFN12 SLFN13 SLFN14 SND1 STK31 SUPV3L1 TENT4A TENT4B TRIR TUT4 UPF1 UPF2 UPF3A UPF3B WDR82 XRN1 XRN2 YTHDF2 ZC3H12A ZC3H3 ZC3H4 ZCCHC8 ZFC3H1 ZFP36 ZFP36L2
ZNF598 ZPR1
